Organism: Mus musculus
Source: CellMarker 2.0
Tissue: Heart
Condition: normal

Marker genes (1):
- Nanog (Nanog homeobox): experiment (PMID 33798451)

Cell type: Pluripotent stem cell, Heart
Cell Ontology: CL:0002248
Papers: Adhesion GPCR Latrophilin-2 Specifies Cardiac Lineage Commitment through CDK5, Src, and P38MAPK. Stem cell reports 2021 (PMID 33798451)
